Organism: Homo sapiens
Source: ChEA3 tissue library, skin
Content: genes co-expressed with the factor in samples of this tissue

Co-expressed genes (300):
TRBV28, IL18RAP, LTB, TRBC1, TRBJ1-6, IGHD3-3, TRBJ1-3, IGHD3-10, IGHD3-9, TRBJ1-5, CXCR3, FAM30B, MS4A1, TIFAB, IGHD2-15, IGHD2-2, WDFY4, ONECUT2, IKZF1, TRBV16, TRBJ1-4, RP11-686D22.10, TRBJ1-2, NME1P1, VWA5B1,
IGHD2-8, CXCL9, ADGRG5, SLAMF1, IL2RG, CTB-133G6.1, RP11-120K18.3, GVINP1, PLA2G2D, E2F3P1, PTPRCAP, CD2, CTB-179I1.2, CORO1A, PARVG, NPAP1P4, ITGAX, ADAM28, ABCD2, TRBV6-7, JAK3, FGD3, TBC1D10C, BANK1, NLRC3,
CD53, IRF8, TMC8, CIITA, AKNA, SASH3, ARHGAP45, SNX20, ANTXRLP1, IL21, CD3E, TFEC, FAM30C, TRBV22-1, RASGRP2, FCRL1, TRAJ12, JAML, IL17REL, ARHGAP30, NAPSB, IGHD, DOCK2, TRBV21-1, TRAF3IP3,
FLT3, TRBV17, TRAV8-5, TENM4, TOMM20P2, RASSF4, FMNL1, CD37, NCKAP1L, IL2RB, ITPR1, CTD-2324A24.2, AC005477.1, C11orf21, RP11-1094M14.8, CD48, CD84, TRAJ1, ARHGAP25, CCDC88B, TRAV13-2, TRAJ13, TRBV5-5, ARHGAP4, IL21R,
TRBV5-6, ATP2A3, ACAP1, TRAJ19, RP11-558F24.2, BIN2, CTB-179I1.3, ARHGAP9, OPCML, RNF213, PTPN6, AOAH, PTPRC, RASAL3, RORC, MTND5P5, CCL19, TRAJ2, MMP9, PLCB2, IL26, LCP1, RCSD1, FGR, PARP8,
TRBV24-1, EVL, TRAJ10, IL7R, BIRC3, TRAJ16, WAS, TTC24, MYO1F, AC013264.1, IL6R, TRAJ45, LIMD2, LAPTM5, TRAJ5, ITGB2, DOCK8, SPOCK2, CBFA2T3, INPP4A, S1PR4, GZMM, CCDC88C, KLHL6, RESF1,
ZNF831, CYBB, NLRC5, PIK3CD, BATF, CLEC2D, TMPRSS3, FMNL3, TRAJ21, P2RY10, ZFHX3, TRAJ14, ITGAL, CD74, CYTH4, FYB1, TRAJ18, WIPF1, TRAJ9, LGALS2, ANKRD44, TMEM63A, CD4, TRAJ37, SKAP1,
DOCK10, TRBV7-6, ADCY7, SELPLG, FAM78A, HCLS1, TSPAN32, TRBV26, CXorf65, CAMK4, MLECP1, CCR6, SIT1, MPEG1, TRAJ3, CYBC1, SYNRG, BTK, TRBV7-4, TRRAP, TRAJ26, HLA-DQA2, TRBV6-8, TRAJ44, RP5-966M1.6,
TRAJ34, TRBV1, TRAJ28, FGD2, PLEK, IL4I1, IL10RA, TNFRSF1B, TRAV29DV5, TMC6, GMIP, CARMIL2, SNX18P5, GIMAP3P, TRBJ1-1, TRAJ6, P2RY8, TAGAP, TRAJ22, CD226, PIK3R5, RASSF2, FCER2, TRAJ25, TRAJ29,
WDR74, CYTIP, TRAJ20, PDSS1P1, MYO15B, LRRC37A4P, SPI1, PSTPIP1, ITK, RASSF5, ATP5MC2P3, GHRL, ARHGEF1, TRAJ36, AC008984.6, PIK3CG, PEBP1P3, UBASH3A, YES1P1, ZZEF1, ATM, ARID5A, ADAMDEC1, FNBP1, CBX7,
TRAJ17, CARINH, CCR8, PRKCB, ZNF366, OR2I1, FERMT3, RP11-241M13.2, DNAH1, PGGHG, CRACDL, TRAJ24, DBH, RAPGEF6, PCNX1, VOPP1, MAJIN, ZMIZ2, ARHGEF6, SFMBT2, ZMAT1, TCF7, PZP2P, DENND2D, TRAJ4,
KRT8P34, KMT2A, CYFIP2, NBPF19, AC006499.2, TRGV4, DNM1P47, LTA, ELMO1, HLA-DPA1, CSF2RB, IL3RA, CASP8, MRPS17P5, TRAJ38, ADA2, WBP1LP1, MLLT6, LY9, SCML4, SMARCA2, PIK3R6, TRBV7-7, GPR132, HLA-DPB1

Transcription factor: FEZF2 (FEZ family zinc finger 2)
